Disease: Smoking
Species: Homo sapiens
Database: DisGeNET, all sources
UMLS: C0037369
Class: Individual Behavior

Score 0.1 to 0.3 (391):
ASIC2, ACAN, ZFHX3, RERE, BDH1, BDNF, DAGLA, CACNA1D, CALCR, CAV3, RUNX1, SCARB2, CDH13, CDK6, CFTR, CEACAM3, CHRM3, CHRNA3, CHRNA4, CHRNA5, CHRNB3, CHRNB4, CYP2A6, CYP2A7, CYP21A2,
DGKG, BRINP1, DCC, DFFA, DNMT3A, DNMT3B, DOCK1, DOCK3, PHC2, EFNA5, ELAVL4, EML1, ESRRG, ETV5, EYA2, EFEMP1, FER, FHIT, FOXO3, GNA12, GNAT2, GOLGA3, GRID1, GULOP, HDLBP,
HIP1, HLA-C, HOXA11, HOXC4, HOXC5, HOXC6, HOXC12, HSD17B3, IGF1R, ITGB8, ITIH4, ITPR1, LAMA2, LOXL1, LTBP1, MGMT, MIPEP, MSRA, MYO1F, MUC4, MYO9B, NCAM1, NELL1, NPAS2, NPC1,
NRAP, OPCML, PAPPA, PRKN, PCCA, PCDH9, PDE1C, PDE4B, PEPD, SERPINA1, PIGC, PIK3CB, PPIA, PTPA, MAP2K5, PTCH1, PTPRD, PZP, RASA2, RASGRF2, REV3L, ATXN2, SLC22A4, SOS2, SPOCK1,
STK10, TBX15, TCF7L2, TG, TGFB2, TPM3, TRAF6, WNT2, RNF103, PRRC2A, PSCA, MAD1L1, KLF7, JRK, BTRC, SEMA5A, REPS2, NRXN3, NRXN1, LPXN, NTN1, CABP1, ATP5MF, USP34, TOX,
RAPGEF5, TRIM66, NR2E3, TANK, LRPPRC, FAM13A, TNK2, PRMT3, PATJ, WARS2, OLFM1, TOMM40, CARM1, OR7E14P, CPSF4, EHMT2, YWHAQ, ASCC3, SLC38A3, LILRB4, DNAJB4, ADAMTS7, POU6F2, U2AF2, COBLL1,
CYP2G1P, NT5C2, MYO16, TNIK, HECW1, ZNF423, KIF1B, CDK19, PHF8, ZC3H4, PLCB1, SMG6, ABCA6, SEC11A, ACAP2, FLRT1, MTCH2, TNFAIP8, MGAT4C, ANAPC13, MYRIP, PTCD1, DNM3, RAI14, WIPI2,
ZBTB20, MACROD1, SNX10, RMC1, NTM, WDPCP, TXNDC11, TNNI3K, KLF13, ASB4, ASB2, SUFU, WWOX, SYT17, MAP3K20, LRP1B, BRWD1, TERF2IP, PLEKHA5, GRAMD1C, CNNM2, DYM, GIPC2, QPCTL, PINX1,
PID1, PBRM1, FGGY, CCDC91, CPPED1, MAML3, ZNF407, HHAT, CACNA2D3, ADAP2, EMC3, UBAP2, ARHGAP15, KIAA1217, MMP26, RAD18, CELF4, CA10, MRPS22, BBX, CAMK1D, PAK5, TMEM63C, ADAMTSL3, ADGRG6,
TTC7A, SLC4A10, SLC24A3, TENM2, KIAA1210, RPTOR, ALPK3, LRRC4C, EXOC4, NPAS3, CLSTN2, SLC39A8, DNAJC1, IKZF4, HHIP, ILRUN, FNDC3B, MICAL1, FBXL17, RANBP17, NT5DC2, PCDH15, FTO, MCTP1, SUGCT,
SEMA6D, TRPM3, ASRGL1, CCDC92, CPEB4, THSD7B, CMIP, TRIM8, PMFBP1, TRAPPC9, SNX25, ZNRF3, KAT8, ARID5B, POLR1B, MAP1LC3A, DPY30, HDGFL2, RSPO3, FAM222A, FAM222A-AS1, MICALL1, CNTNAP4, NAV1, NAV2,
PLXNA4, SLC60A2, CABLES1, NDUFAF2, SNX29, CAPN13, CADPS2, EGLN2, TMEM132B, CGAS, TSEN15, MED12L, SFXN2, CPXM2, HYKK, PLA2G4E, DCST2, DIS3L2, SYNPR, NOL4L, VTI1A, RFLNA, CDAN1, KCTD19, FBXL16,
RBFOX3, ZNF417, AIFM3, TAFA4, XXYLT1, AMZ1, LINGO2, PLPPR5, GLIS3, CLYBL, CYP2F2P, CYP2T1P, DNAH10, SPMIP3, TRIML2, MTIF3, OR5A2, AK9, JAZF1, SDK1, BEND7, DEFB116, ZBTB38, CADM2, LCORL,
MCM9, MIR9-3HG, HS6ST3, KSR2, INO80E, LINC00469, IGSF10, DLX6-AS1, XKR6, CCDC39, NHSL2, ERCC6L2, SBK1, MIR99AHG, LIN28B, OR51D1, OR5AN1, DYTN, LINC02092, TEX41, ATP13A3-DT, LINC01235, DTX2P1-UPK3BP1-PMS2P11, EMC3-AS1, GALNTL6,
BDNF-AS, MIR3936HG, FAM163B, TRAF3IP2-AS1, APOOP5, HHIP-AS1, ZKSCAN8P1, HULC, RELL1, EGOT, MYHAS, ERCC6L2-AS1, CARM1LP, IQCJ-SCHIP1, LINC02520, LINC01234, TEX26-AS1, ADAMTS9-AS2, STX18-AS1, ATP5MF-PTCD1, RNF103-CHMP3, FPGT-TNNI3K, RAB4B-EGLN2, CFAP418-AS1, MTND4P22,
LINC01505, NPAS2-AS1, LINC01524, LINC01478, LINC01811, TMC3-AS1, ZBTB20-AS5, LINC01440, LINC02790, LINC02497, LINC01905, PCCA-DT, LINC02326, LINC02503, EHMT2-AS1, CT70
